Organism: Homo sapiens
Source: Enrichr library Rummagene kinases
Set type: gene sets mined from supplementary tables of open-access papers
Resource: https://rummagene.com/

Genes (774):
ADD1, CRNKL1, AKR1C1, DICER1, PRPF8, GTPBP4, MTPAP, WDR5, HADHA, SRSF5, DECR2, CNN2, DDX41, RAMAC, SERPINE1, REPIN1, THOC1, FN1, MEAF6, SRPRB, ARL1, HMMR, SPIN1, MYL12A, PLOD1,
NTHL1, ERP29, BCAS2, PSMA8, HSPB1, AGO3, TNIK, SEC61B, SRP68, AKAP17A, GALK1, LACTB, MPDU1, MBD3, NIFK, MARCKS, PDCD6, NEMF, PEG10, AP2B1, TCOF1, RFC3, ELAVL1, PRDX6, FAM32A,
HSP90AB1, PTRH1, TFPI, EEA1, FMR1, FASN, PPIG, PFN1, PFDN6, RAB5B, RSRC2, NSDHL, RBPMS, BCKDK, TCP1, PA2G4, SPATS2L, DDX27, FEN1, TEX10, RBMS1, RACGAP1, SDAD1, MRE11, EEFSEC,
TCEA3, PRPF40A, SRSF10, PYCR1, PDIA5, ISG20L2, ALKBH5, RCC1L, MORC2, LUZP1, CLTC, SMOC1, GTPBP10, UBAP2, AGK, TSFM, MAGT1, PEG3, TRIM14, CPSF6, AP2S1, ELP1, HACD3, MRGBP, DDX52,
PQBP1, XAB2, TPX2, APOA1, DRG2, LGALS8, ATP5F1A, DDX10, DDX46, BUB3, UPF2, PCBP2, RBMX, LARP1, SERBP1, PABPC3, SRPK1, RAB2A, NMNAT1, APRT, A1CF, SMN2, TFAM, CPSF1, MYL6B,
NELFE, SMARCB1, SRSF11, AKR1B10, SDF4, TARDBP, FNBP4, RAB10, RAN, PABPC1, LIN28B, CAPRIN1, DDX56, RAE1, BUD31, RAP1BL, CIDEA, RAB18, HP1BP3, TRIM71, MYL12B, TPI1, COPE, CHD4, PTBP1,
CLIP2, UHRF1, HAX1, G3BP2, TFG, SCAF11, AKAP8L, VIL1, ACIN1, RAB7A, ATP5F1B, IGF2BP3, SAMHD1, NOC4L, SMN1, C4B_2, MATR3, TIMM44, POP7, PABPN1, RALY, NKAP, NKAPD1, HMGN2, LARP4,
RNPS1, PDCD11, PCBP1, LUC7L, CACTIN, FTSJ3, AKAP17BP, INO80E, NAP1L1, SAP30BP, CCNK, ARF6, CDK12, SART3, SNW1, ATXN10, GTPBP1, ABT1, PRPF38A, SPTY2D1, NAT10, SRSF1, TRIR, SRSF9, TXNDC5,
PTCD3, EMC7, PES1, LUC7L2, SEC23A, RAB1A, SOD1, AP3M1, HM13, HMGN1, MAP7D1, ICAM1, APOB, VDAC3, CEBPZ, DKC1, SEC24C, NKRF, LAMP1, AHCTF1, SKP1, MECP2, APOBEC3F, PFDN2, PNPT1,
CSNK2A3, MRTO4, AKR1C2, POP1, TSLIG3B, FXR1, KNOP1, SSRP1, DDX18, ANKHD1-EIF4EBP3, IGF2BP1, ARHGEF40, TEFM, PGK1, DTD1, TJP2, CMSS1, DECR1, STAU1, DPM1, AK4, VRK2, TCHHL1, A2M, LYZ,
TUT7, SRP19, HEXIM2, TIMM23, RAB14, MRPS27, POLDIP3, TJP1, HMGA1, NPEPPS, EXOSC10, HARS2, CSNK2A1, DHX37, CHCHD1, FKBP3, ASNSD1, NUDT16L1, SLC25A3, XTBD1, FARSA, ATP6V1A, CCDC59, NHP2, UGDH,
IKBIP, POLR2K, TOE1, FIP1L1, RNF2, TRAP1, SEC13, VTN, BCLAF1, MAGED2, RUVBL1, NUMA1, COBLL1, RSBN1L, MRPS12, KBTBD8, CHD1L, RAMACL, EIF6, PGAM5, NOP2, RTRAF, YTHDF1, PPIB, RCN2,
RBBP4, DDX28, MSL1, AP2A1, MFAP1, MRM3, COQ8A, MGME1, PRKRA, GAR1, DHX15, AUH, BHLHA15, DHX57, PRR11, NARS1, MGST1, GRSF1, MYO1E, AKR1B15, EPB41L2, AIMP1, ASCC2, YBX3, BCL7B,
CIRBP, LBR, CSNK1D, CFAP20, APOBEC3G, ANXA5, MDK, EEF1G, DDB1, VAPA, SRP14, MT-CO2, DIRAS2, TUBGCP3, MBD2, SRP9, PRP4K, LDHA, MRPS33, P4HB, BIRC5, LTV1, RSU1, DARS1, PUF60,
SLIRP, ARCN1, PRMT1, CWC15, STAT1, RAF1, RRP15, TMEM97, WDR74, LAD1, BRD7, PACSIN3, EML4, SRRM1, CWC25, MAP4, THYN1, CSDE1, CPNE1, SMARCA5, PABPC4, MRPS10, ALDH18A1, DNAJB9, ECH1,
PECR, NOP10, KPNA3, PHF2, PSMC4, LRRC59, VIRMA, NMT1, PRPF6, ECHS1, PBRM1, MGST2, BAIAP2, PDZD11, FBXO21, GOLGA2, GATAD2A, TFIP11, LMNB1, PCNA, CAAP1, HNRNPCL4, QKI, RFC4, SLC1A5,
RAP1B, ALDOA, KTN1, TRIP4, EIF2AK2, TCERG1, BRCC3, CFL1, NGRN, TRIP12, RACK1, SIRT7, DUS2, AP3D1, MTCL2, MTA2, SNRNP40, EEF1D, MRPL58, MOV10, MRRF, YLPM1, FRG1, PSMA3, AURKAIP1,
TAF1B, PLD1, SSBP1, EIF4G1, UPF3B, ZFP91, PRPF38B, FAM76B, NCBP2L, GFPT1, UNC13B, KHDRBS3, STAT3, NCBP3, ATP6V1G1, MTFMT, TAOK2, RPUSD3, MED4, TSSC4, ALYREF, NME1, MOGS, ELOC, LGALS3BP,
AIFM1, OBSL1, TRUB1, GLYR1, RDX, BCCIP, YTHDF3, PSPC1, DIDO1, DEK, HNRNPA2B1, ASGR1, RFC2, EEF1A1, WBP11, METTL17, STRBP, GRN, NONO, ANKHD1, UCHL5, SMARCA4, NXF1, PHGDH, MYBBP1A,
WDR77, SPCS3, SPOUT1, LSM14A, SPTBN2, HSP90AB3P, AK4P3, TAF15, FAM120A, APOBEC3H, ERAL1, LARP1B, DDX6, TIMM23B, PDIA3, MRPS28, RPLP1, TXLNA, TFB1M, PGRMC2, PRDX3, PARP1, PEDS1, PCF11, MYH14,
TRMU, FTSJ1, WDR76, YTHDF2, ASPH, RAB5C, LRRC47, HAGH, CAPNS1, CLASP2, AFF4, EPB41L5, HNRNPCL1, SMARCD2, THOC3, RFC1, TSLIG3A, STRAP, ATP1A1, AIMP2, GNAS, LAMP2, PTRH2, USP10, EEF1A1P5,
USP12, SNU13, EPRS1, CDK11B, CTNNBL1, RRBP1, PLRG1, PAK1IP1, TRIM25, IGF2BP2, SRSF7, FAM50A, GDF15, NUFIP2, ILF2, NOSIP, SUCLG2, RSBN1, CNBP, PCBD1, PWP1, APOBEC3B, CTNND1, VDAC2, NCBP1,
TKFC, PARD6G, DAZAP1, CGGBP1, ARF1, SARS2, PHAX, HCFC1, PHF10, PRRC2C, SHMT2, ABHD14B, CPSF4, MCTS2, FBXO2, CDK11A, UBE2N, TALDO1, MUC5AC, WDR82, HDLBP, MED18, PAXBP1, DDOST, HSPA9,
BDH1, PSMA6, SMARCC1, MSI2, RAB8A, PRDX5, FARSB, RIOK1, TRUB2, DRG1, LYAR, AP2M1, CASC3, NAF1, PHB2, DDX23, DDX3Y, LUC7L3, CEP170, BUD23, VARS2, GRPEL1, LASP1, SMARCE1, NAA40,
EXOSC9, DAD1, ACOT13, DYNLRB1, RPN1, EDF1, PCK2, CNP, UBE2I, CCAR1, MYH9, POLG2, SULT2A1, HABP4, DDX31, MRPL55, ATXN2, LSM14B, CHTOP, NCBP2, YWHAQ, APTX, RBM19, C4A, ANKZF1,
WDR55, ELOA, GNL2, RAB2B, GNL3, PKM, NACA, ERH, ACAD11, INO80C, PDCD7, SMARCC2, BAZ1A, CLPB, B3GALT6, CRYZ, RSRC1, PGRMC1, SSB, CETN2, RNASEH1, PUM3, SMARCA1, MRM1, CRIPT,
XRCC5, HNRNPCL2, SLX9, GADD45GIP1, PSMA4, VEZF1, CPSF7, PARP12, METAP2, UBAP2L, ARF4, NQO1, SUCLA2, CCT8, RPL14, NUDT21, STOM, SLC25A1, RARS1, CTSC, LLPH, HADHB, CENPV, LSG1, SF1,
COX20, EEF2, AHNAK, KARS1, NRDE2, CDC40, PEDS1-UBE2V1, ISOC1, ACTN3, FBL, TMPO, LSM12, F2, UPF1, CKAP4, FXR2, HSPA14, WDR83, MYH10, SRRT, KRR1, THRAP3, APMAP, TUFM, P4HA1,
CUTC, PSIP1, SON, OLA1, TRIM56, AKR1C4, DNAJC9, SLC25A11, HNRNPC, PPP6C, ATXN2L, RAB17, RUVBL2, ETFA, DKK1, TSR1, PLA2G2A, STAU2, RIOX1, PHC2, ASCC3, PIN4, APOBEC3D, RAB5A, PDCD5,
OAS3, ZNF326, MRPL32, EBNA1BP2, RPL21, TOX4, GAPDH, DHRS2, SRP54, THAP11, ENO1, ZNF207, PDHA1, AVL9, DNTTIP1, RIOK2, SMNDC1, ACADSB, PPP1CC, PRPF19, RCC1, MAJIN, AVEN, UBE2NL, PHF6,
RAB19, TASP1, SNAP23, COXFA4, KHSRP, CD2BP2, AKR1C3, MBNL3, MRPS2, EHHADH, SRSF2, LARP7, CUTA, SPATS2, YBX1, LARP4B, MCAT, MIEF1, CPNE7, SERPINA5, SUMO3, MKI67, MTDH, C4B

Gene list: PMC9772558-mmc1.xlsx-CoIP With RAF1 In HepG2-Gene RAF1
Study: PMC9772558
